# HINT3

Organism: Homo sapiens
Source: miEAA, NPInter mature

microRNAs (25):
hsa-miR-543, hsa-miR-7-2-3p, hsa-miR-4251, hsa-miR-580-3p, hsa-miR-7-1-3p, hsa-miR-1299, hsa-miR-520h, hsa-miR-299-3p, hsa-miR-3065-3p, hsa-miR-409-3p, hsa-miR-2054, hsa-miR-877-3p, hsa-miR-1910-5p, hsa-miR-96-3p, hsa-miR-4277, hsa-miR-150-3p, hsa-miR-522-3p, hsa-miR-526b-3p, hsa-miR-33a-3p, hsa-miR-4261, hsa-miR-323b-3p, hsa-miR-520g-3p, hsa-miR-3074-3p, hsa-miR-188-3p, hsa-miR-466
